microRNA set: VMAC
Species: Homo sapiens
Database: miEAA, miRTarBase mature

microRNAs (17):
- hsa-miR-324-5p
- hsa-miR-146a-3p
- hsa-miR-1252-5p
- hsa-miR-4733-5p
- hsa-miR-186-3p
- hsa-miR-3664-5p
- hsa-miR-764
- hsa-miR-640
- hsa-miR-6790-3p
- hsa-miR-514a-5p
- hsa-miR-378a-5p
- hsa-miR-6821-3p
- hsa-miR-125a-3p
- hsa-miR-5690
- hsa-miR-3934-5p
- hsa-miR-4714-5p
- hsa-miR-7977
